Organism: Rattus norvegicus
Source: Rat Genome Database disease ontology annotations
Evidence codes: ISO sequence orthology

Genes annotated directly (2):
- Tsen2 (tRNA splicing endonuclease subunit 2): ISO from ClinVar PMID:25741868
- Nalcn (sodium leak channel, non-selective): ISO from OMIM; ISO from ClinVar PMID:23749988

Disease: congenital limbs-face contractures-hypotonia-developmental delay syndrome
A syndrome that is characterized by congenital contractures of the limbs and face, resulting in characteristic facial features, hypotonia, and variable degrees of developmental delay and that has material basis in heterozygous mutation in the NALCN gene on chromosome 13q33.
Identifier: DOID:0081048
Synonyms: CLIFAHDD; CLIFAHDD syndrome; congenital contractures of the limbs and face, hypotonia, and developmental delay
Parent terms: is a autosomal dominant disease; is a autosomal recessive disease; is a syndrome; is a Muscle Hypotonia; is a Congenital Limb Deformities; is a Contracture; is a Developmental Disabilities; is a Craniofacial Abnormalities
